Organism: Mus musculus
Source: miEAA, GO Annotations indirect mature

microRNAs (2):
- mmu-miR-7b-5p
- mmu-miR-541-5p

microRNA set: neuronal-glial interaction involved in hindbrain glial-mediated radial cell migration (GO:0021944)
